# demethylation

Organism: Danio rerio
Source: Gene Ontology annotations
Aspect: biological process
Evidence codes: IEA electronic annotation

The process of removing one or more methyl groups from a molecule.

Genes annotated directly (2):
- kdm3b (lysine demethylase 3B): involved in, IEA
- alkbh4 (alkB homolog 4, lysine demethylase): involved in, IEA

Further genes annotated to more specific terms (2):
- phf2 (PHD finger protein 2)
- phyhd1 (phytanoyl-CoA dioxygenase domain containing 1)

Identifier: GO:0070988
Parent terms: is a metabolic process
Child terms with annotated genes: protein demethylation (1); oxidative demethylation (1)
